Disease: tyrosinemia
Species: Homo sapiens
Database: Rat Genome Database disease ontology annotations
Description: An amino acid metabolic disorder that involves impaired break down of the amino acid tyrosine.
Identifier: DOID:9275
Synonyms: FAH deficiency; fumarylacetoacetase deficiencies; fumarylacetoacetase deficiency; fumarylacetoacetase deficiency disease; fumarylacetoacetase deficiency diseases; Hereditary Tyrosinemia
Parent terms: is a Metabolic Brain Diseases, Inborn; is a amino acid metabolic disorder
Child terms with annotated genes: tyrosinemia type II (1); tyrosinemia type I (1); tyrosinemia type III (1); hawkinsinuria (1)
Evidence codes: EXP inferred from experiment; IAGP association of genotype and phenotype; ISO sequence orthology

Genes annotated directly (5):
- ALS2 (alsin Rho guanine nucleotide exchange factor ALS2): IAGP from ClinVar PMID:32581362
- FAH (fumarylacetoacetate hydrolase): EXP from CTD PMID:12899938; IAGP from ClinVar; IAGP from ClinVar PMID:11278491; 5 more
- HPD (4-hydroxyphenylpyruvate dioxygenase): EXP from CTD; IAGP from ClinVar PMID:32581362
- PURA (purine rich element binding protein A): IAGP from ClinVar PMID:25741868
- TAT (tyrosine aminotransferase): EXP from CTD; IAGP from ClinVar PMID:16574453; IAGP from ClinVar PMID:25741868; 1 more | susceptibility, IAGP PMID:1357662
